Phenotype: decreased susceptibility to diet-induced hepatic steatosis
Species: Mus musculus
Database: Mouse Genome Informatics, Mammalian Phenotype annotations of single-gene genotypes
Description: less likely than normal to develop diet-induced hepatic steatosis
Identifier: MP:0031268
Synonyms: decreased susceptibility to diet-induced fatty liver development; increased resistance to diet-induced hepatic steatosis; reduced susceptibility to diet-induced hepatic steatosis
Parent terms: is a decreased susceptibility to hepatic steatosis

Genes whose perturbation gives this phenotype (80):
- Trim72 (tripartite motif-containing 72): Trim72<tm1Rpx>/Trim72<tm1Rpx> PMID:34844991
- Scd1 (stearoyl-Coenzyme A desaturase 1): Scd1<tm1Ntam>/Scd1<tm1Ntam> PMID:18054317
- Mirc54: Mirc54<tm1.1Syu>/Mirc54<tm1.1Syu> PMID:34527673
- Nr2c2 (nuclear receptor subfamily 2, group C, member 2): Nr2c2<tm1Amj>/Nr2c2<tm1Amj> PMID:20864514
- Adcy3 (adenylate cyclase 3): Adcy3<Jll>/Adcy3<+> PMID:25329148
- G0s2 (G0/G1 switch gene 2): G0s2<tm1(KOMP)Vlcg>/G0s2<tm1(KOMP)Vlcg> PMID:24194501; G0s2<tm1Jgte>/G0s2<tm1Jgte> PMID:25381555
- Gatm (glycine amidinotransferase (L-arginine:glycine amidinotransferase)): Gatm<tm1.1Isb>/Gatm<tm1.1Isb> PMID:23026748
- Mark3 (MAP/microtubule affinity regulating kinase 3): Mark3<tm1Hpw>/Mark3<tm1Hpw> PMID:20733003
- Slc16a13 (solute carrier family 16 (monocarboxylic acid transporters), member 13): Slc16a13<em1Tac>/Slc16a13<em1Tac> PMID:34211098
- Ccl2 (C-C motif chemokine ligand 2): Ccl2<tm1Rol>/Ccl2<tm1Rol> PMID:16691291
- Adam29 (a disintegrin and metallopeptidase domain 29): Adam29<em1Otin>/Adam29<em1Otin> PMID:38966569
- Rcan2 (regulator of calcineurin 2): Rcan2<tm1Ypt>/Rcan2<tm1Ypt> PMID:21298050
- Adig (adipogenin): Adig<tm1.1(KOMP)Vlcg>/Adig<tm1.1(KOMP)Vlcg> PMID:33691105
- Ncor2 (nuclear receptor co-repressor 2): Ncor2<Gt(RRM275)Byg>/Ncor2<+> PMID:20371609
- Acot11 (acyl-CoA thioesterase 11): Acot11<tm1Deco>/Acot11<tm1Deco> PMID:22427358
- Cidec (cell death-inducing DFFA-like effector c): Cidec<tm1Maka>/Cidec<tm1Maka> PMID:18654663
- Arv1 (ARV1 homolog, fatty acid homeostasis modulator): Arv1<tm1.2Geno>/Arv1<tm1.2Geno> PMID:29491146
- Mir378a (microRNA 378a): Mir378a<tm1.1Eno>/Mir378a<tm1.1Eno> PMID:22949648
- Dgat1 (diacylglycerol O-acyltransferase 1): Dgat1<tm1Far>/Dgat1<tm1Far> PMID:16595853
- Ucn3 (urocortin 3): Ucn3<tm1Pbl>/Ucn3<tm1Pbl> PMID:17360501
- Tsc22d3 (TSC22 domain family, member 3): Tsc22d3<tm1.2Hum>/Y PMID:22556341
- Soat2 (sterol O-acyltransferase 2): Soat2<tm1Far>/Soat2<tm1Far> PMID:11100118
- Gm16364 (predicted gene 16364): Gm16364<tm1Zhaoy>/Gm16364<tm1Zhaoy> PMID:34750570; Gm16364<tm2Zhaoy>/Gm16364<tm2Zhaoy> PMID:34750570
- Igf2bp2 (insulin-like growth factor 2 mRNA binding protein 2): Igf2bp2<tm1Mini>/Igf2bp2<tm1Mini> PMID:25863250
- Leprot (leptin receptor overlapping transcript): Leprot<tm1.2Damj>/Leprot<tm1.2Damj> PMID:38716728
- Cnot6l (CCR4-NOT transcription complex, subunit 6-like): Cnot6l<tm1Tya>/Cnot6l<tm1Tya> PMID:30926667
- Irx3 (Iroquois related homeobox 3): Irx3<tm1Hui>/Irx3<tm1Hui> PMID:24646999
- Trim24 (tripartite motif-containing 24): Trim24<em1Schen>/Trim24<em1Schen> PMID:35803934; Trim24<em2Schen>/Trim24<em2Schen> PMID:35803934
- Maf1 (MAF1 homolog, negative regulator of RNA polymerase III): Maf1<tm1.1Lnh>/Maf1<tm1.1Lnh> PMID:25934505
- Crtc3 (CREB regulated transcription coactivator 3): Crtc3<tm1Mmy>/Crtc3<tm1Mmy> PMID:21164481
- Creb3 (cAMP responsive element binding protein 3): Creb3<Gt1Mbac>/Creb3<+> PMID:35637262
- Ncoa3 (nuclear receptor coactivator 3): Ncoa3<tm1Jxu>/Ncoa3<tm1Jxu> PMID:18957541
- Sra1 (steroid receptor RNA activator 1): Sra1<tm1a(EUCOMM)Hmgu>/Sra1<tm1a(EUCOMM)Hmgu> PMID:24675075
- Foxo6 (forkhead box O6): Foxo6<tm1(KOMP)Vlcg>/Foxo6<tm1(KOMP)Vlcg> PMID:25944898
- Socs2 (suppressor of cytokine signaling 2): Socs2<tm1Wehi>/Socs2<tm1Wehi> PMID:22562833
- Trpv1 (transient receptor potential cation channel, subfamily V, member 1): Trpv1<tm1Jul>/Trpv1<tm1Jul> PMID:18503767
- Hif1an (hypoxia-inducible factor 1, alpha subunit inhibitor): Hif1an<tm1.2Rsjo>/Hif1an<tm1.2Rsjo> PMID:20399150
- Ccdc92 (coiled-coil domain containing 92): Ccdc92<tm1a(KOMP)Mbp>/Ccdc92<tm1a(KOMP)Mbp> PMID:36594018
- Prkab1 (protein kinase, AMP-activated, beta 1 non-catalytic subunit): Prkab1<tm1Eihl>/Prkab1<tm1Eihl> PMID:19892703
- Lyplal1 (lysophospholipase-like 1): Lyplal1<em1Espel>/Lyplal1<em1Espel> PMID:36748836
- Pklr (pyruvate kinase liver and red blood cell): Pklr<em1Appsc>/Pklr<em1Appsc> PMID:35988463
- Hspa12a (heat shock protein family A (Hsp70) member 12A): Hspa12a<tm1.1Zdi>/Hspa12a<tm1.1Zdi> PMID:30455376
- Ccar2 (cell cycle activator and apoptosis regulator 2): Ccar2<Gt(XN876)Byg>/Ccar2<Gt(XN876)Byg> PMID:20071779
- Mstn (myostatin): Mstn<lean>/Mstn<lean> PMID:19208906
- Pparg (peroxisome proliferator activated receptor gamma): Pparg<tm1Tka>/Pparg<+> PMID:10549291
- Mapk8ip1 (mitogen-activated protein kinase 8 interacting protein 1): Mapk8ip1<tm3.1Rjd>/Mapk8ip1<tm3.1Rjd> PMID:20679483
- Ppp1r3g (protein phosphatase 1, regulatory subunit 3G): Ppp1r3g<tm1Nju>/Ppp1r3g<tm1Nju> PMID:27815211
- Pask (PAS domain containing serine/threonine kinase): Pask<tm1Weng>/Pask<tm1Weng> PMID:17878307
- Creld2 (cysteine-rich with EGF-like domains 2): Creld2<tm1.1Emass>/Creld2<tm1.1Emass> PMID:34549824
- Lncenc1 (long non-coding RNA, embryonic stem cells expressed 1): Lncenc1<em1Smoc>/Lncenc1<em1Smoc> PMID:33059001
- Uts2 (urotensin 2): Uts2<tm1Ags>/Uts2<tm1Ags> PMID:21376094
- Itprid2 (ITPR interacting domain containing 2): Itprid2<tm1Sawa>/Itprid2<tm1Sawa> PMID:19156225
- Ffar1 (free fatty acid receptor 1): Ffar1<tm1Heed>/Ffar1<tm1Heed> PMID:16054069
- Ms4a7 (membrane-spanning 4-domains, subfamily A, member 7): Ms4a7<em1.1Jddl>/Ms4a7<em1.1Jddl> PMID:38478630
- Or12d17 (olfactory receptor family 12 subfamily D member 17): Or12d17<em1Cya>/Or12d17<em1Cya> PMID:35108512
- Mirc13: Mirc13<tm1.1Mtm>/Mirc13<tm1.1Mtm> PMID:29093267
- Npc1l1 (NPC1 like intracellular cholesterol transporter 1): Npc1l1<tm1Yaio>/Npc1l1<tm1Yaio> PMID:15671032
- Dusp1 (dual specificity phosphatase 1): Dusp1<tm1Brv>/Dusp1<tm1Brv> PMID:16814733
- Clic5 (chloride intracellular channel 5): Clic5<jbg>/Clic5<jbg> PMID:20357015
- Mpzl3 (myelin protein zero-like 3): Mpzl3<tm1Tacz>/Mpzl3<tm1Tacz> PMID:23715724
- Tchp (trichoplein, keratin filament binding): Tchp<tm1Inag>/Tchp<tm1Inag> PMID:33691104
- Zbtb22 (zinc finger and BTB domain containing 22): Zbtb22<em1Yga>/Zbtb22<em1Yga> PMID:37154299
- Col1a1 (collagen, type I, alpha 1): Col1a1<tm1(tetO-Lin28a)Gqda>/Col1a1<+> PMID:21962509
- Jund (jun D proto-oncogene, AP-1 transcription factor subunit): Jund<tm1Mya>/Jund<tm1Mya> PMID:24411941
- Pnrc2 (proline-rich nuclear receptor coactivator 2): Pnrc2<tm1Shch>/Pnrc2<tm1Shch> PMID:17971453
- C1qtnf5 (C1q and tumor necrosis factor related protein 5): C1qtnf5<tm1(KOMP)Vlcg>/C1qtnf5<tm1(KOMP)Vlcg> PMID:27143553
- Acot13 (acyl-CoA thioesterase 13): Acot13<tm1Deco>/Acot13<tm1Deco> PMID:22345407
- Prkar2b (protein kinase, cAMP dependent regulatory, type II beta): Prkar2b<tm1Gsm>/Prkar2b<tm1Gsm> PMID:8757131; Prkar2b<tm1Gsm>/Prkar2b<tm1Gsm> PMID:11679434
- Sik3 (SIK family kinase 3): Sik3<tm1Htake>/Sik3<tm1Htake> PMID:22662228
- Crbn (cereblon): Crbn<tm1Csp>/Crbn<tm1Csp> PMID:23349485
- Abcg1 (ATP binding cassette subfamily G member 1): Abcg1<tm1Asch>/Abcg1<tm1Asch> PMID:17194745
- Cav1 (caveolin 1, caveolae protein): Cav1<tm1Mls>/Cav1<tm1Mls> PMID:22326219
- Cnpy2 (canopy FGF signaling regulator 2): Cnpy2<tm1.2Zhli>/Cnpy2<tm1.2Zhli> PMID:28869608
- Stard10 (StAR related lipid transfer domain containing 10): Stard10<tm1Saaa>/Stard10<tm1Saaa> PMID:23200860
- Trpc4ap (transient receptor potential cation channel, subfamily C, member 4 associated protein): Trpc4ap<em1Cya>/Trpc4ap<em1Cya> PMID:30765221
- Plin2 (perilipin 2): Plin2<tm1Chan>/Plin2<tm1Chan> PMID:16428458; Plin2<tm1.1Asg>/Plin2<tm1.1Asg> PMID:23402988
- Akt1 (Akt serine/threonine kinase 1): Akt1<tm2.1Mbb>/Akt1<tm2.1Mbb> PMID:22037765
- Cnot3 (CCR4-NOT transcription complex, subunit 3): Cnot3<tm1.1Tya>/Cnot3<+> PMID:21897366
- Sgms2 (sphingomyelin synthase 2): Sgms2<tm1Kenw>/Sgms2<tm1Kenw> PMID:21669879
- Sertad2 (SERTA domain containing 2): Sertad2<Gt(OST98734)Lex>/Sertad2<Gt(OST98734)Lex> PMID:23291629
